Compound: OTSSP167
Species: Homo sapiens
Database: Probes & Drugs

Targets (118):
- DHX30 (DExH-box helicase 30): biochemical pActivity 8.22
- ACVR1B (activin A receptor type 1B): biochemical pActivity 6.71
- RPS6KA1 (ribosomal protein S6 kinase A1): biochemical pActivity 6.6
- RIPK2 (receptor interacting serine/threonine kinase 2): biochemical pActivity 8.3
- STK3 (serine/threonine kinase 3): biochemical pActivity 7.16
- CDK5 (cyclin dependent kinase 5): biochemical pActivity 6.6
- PDGFRB (platelet derived growth factor receptor beta): biochemical pActivity 6.99
- MAP3K20 (mitogen-activated protein kinase kinase kinase 20): biochemical pActivity 7.0
- CDK16 (cyclin dependent kinase 16): biochemical pActivity 7.47
- TBK1 (TANK binding kinase 1): biochemical pActivity 6.34
- MAP4K4 (mitogen-activated protein kinase kinase kinase kinase 4): biochemical pActivity 7.06
- MAP4K5 (mitogen-activated protein kinase kinase kinase kinase 5): biochemical pActivity 7.15
- MST1R (macrophage stimulating 1 receptor): biochemical pActivity 6.51
- PHKG2 (phosphorylase kinase catalytic subunit gamma 2): biochemical pActivity 6.4
- MAPKAPK5 (MAPK activated protein kinase 5): biochemical pActivity 6.57
- MAPK15 (mitogen-activated protein kinase 15): biochemical pActivity 7.05
- MELK (maternal embryonic leucine zipper kinase): inhibitor; biochemical pActivity 9.39
- GSK3B (glycogen synthase kinase 3 beta): biochemical pActivity 7.1
- TNK1 (tyrosine kinase non receptor 1): biochemical pActivity 5.75
- RPS6KA4 (ribosomal protein S6 kinase A4): biochemical pActivity 6.96
- FECH (ferrochelatase): biochemical pActivity 5.96
- LCK (LCK proto-oncogene, Src family tyrosine kinase): biochemical pActivity 7.14
- GSK3A (glycogen synthase kinase 3 alpha): biochemical pActivity 7.06
- EPHA4 (EPH receptor A4): biochemical pActivity 6.74
- CLK1 (CDC like kinase 1): biochemical pActivity 7.96
- NLK (nemo like kinase): biochemical pActivity 7.62
- STK4 (serine/threonine kinase 4): biochemical pActivity 7.17
- CDC42BPG (CDC42 binding protein kinase gamma): biochemical pActivity 7.2
- EPHA1 (EPH receptor A1): biochemical pActivity 7.04
- PRKAA1 (protein kinase AMP-activated catalytic subunit alpha 1): biochemical pActivity 6.8
- MAPK14 (mitogen-activated protein kinase 14): biochemical pActivity 7.4
- PRKCA (protein kinase C alpha): biochemical pActivity 6.79
- SLK (STE20 like kinase): biochemical pActivity 6.95
- PIP4K2C (phosphatidylinositol-5-phosphate 4-kinase type 2 gamma): biochemical pActivity 8.52
- RIPK3 (receptor interacting serine/threonine kinase 3): biochemical pActivity 6.49
- RPS6KA6 (ribosomal protein S6 kinase A6): biochemical pActivity 7.24
- CSNK1G2 (casein kinase 1 gamma 2): biochemical pActivity 7.34
- DDR1 (discoidin domain receptor tyrosine kinase 1): biochemical pActivity 6.29
- PIM1 (Pim-1 proto-oncogene, serine/threonine kinase): biochemical pActivity 7.85
- MAPK10 (mitogen-activated protein kinase 10): biochemical pActivity 6.95
- FES (FES proto-oncogene, tyrosine kinase): biochemical pActivity 6.75
- PRKD3 (protein kinase D3): biochemical pActivity 7.03
- ABL1 (ABL proto-oncogene 1, non-receptor tyrosine kinase): biochemical pActivity 6.55
- PRKAG1 (protein kinase AMP-activated non-catalytic subunit gamma 1): biochemical pActivity 6.82
- TP53RK (TP53 regulating kinase): biochemical pActivity 6.51
- LATS1 (large tumor suppressor kinase 1): biochemical pActivity 7.85
- PRKCD (protein kinase C delta): biochemical pActivity 7.1
- ABL2 (ABL proto-oncogene 2, non-receptor tyrosine kinase): biochemical pActivity 6.73
- PAK4 (p21 (RAC1) activated kinase 4): biochemical pActivity 6.29
- EPHB4 (EPH receptor B4): biochemical pActivity 6.84
- TAOK2 (TAO kinase 2): biochemical pActivity 8.0
- PRKCB (protein kinase C beta): biochemical pActivity 6.63
- MAP3K6 (mitogen-activated protein kinase kinase kinase 6): biochemical pActivity 5.72
- CIT (citron rho-interacting serine/threonine kinase): biochemical pActivity 7.01
- LYN (LYN proto-oncogene, Src family tyrosine kinase): biochemical pActivity 6.92
- IRAK1 (interleukin 1 receptor associated kinase 1): biochemical pActivity 6.36
- YCK2: biochemical pActivity 6.89; cellular pActivity 6.18
- IRAK3 (interleukin 1 receptor associated kinase 3): biochemical pActivity 7.92
- RPS6KA3 (ribosomal protein S6 kinase A3): biochemical pActivity 6.78
- AURKB (aurora kinase B): biochemical pActivity 6.9
- ULK3 (unc-51 like kinase 3): biochemical pActivity 6.32
- CDK9 (cyclin dependent kinase 9): biochemical pActivity 7.09
- CSNK2A2 (casein kinase 2 alpha 2): biochemical pActivity 8.0
- MAP2K5 (mitogen-activated protein kinase kinase 5): biochemical pActivity 7.24
- RPS6KA5 (ribosomal protein S6 kinase A5): biochemical pActivity 6.53
- BMP2K (BMP2 inducible kinase): biochemical pActivity 6.61
- EPHA5 (EPH receptor A5): biochemical pActivity 7.12
- MAPK9 (mitogen-activated protein kinase 9): biochemical pActivity 6.44
- ACVR1 (activin A receptor type 1): biochemical pActivity 6.65
- ERN1 (endoplasmic reticulum to nucleus signaling 1): biochemical pActivity 7.09
- EPHB6 (EPH receptor B6): biochemical pActivity 6.28
- CSNK1A1 (casein kinase 1 alpha 1): biochemical pActivity 6.62
- CSNK1E (casein kinase 1 epsilon): biochemical pActivity 6.8; cellular pActivity 7.21
- CDK7 (cyclin dependent kinase 7): biochemical pActivity 6.8
- AURKA (aurora kinase A): biochemical pActivity 6.71
- CDK1 (cyclin dependent kinase 1): biochemical pActivity 6.54
- CSNK1D (casein kinase 1 delta): biochemical pActivity 6.73; cellular pActivity 7.18
- PRKD2 (protein kinase D2): biochemical pActivity 7.16
- MAP3K3 (mitogen-activated protein kinase kinase kinase 3): biochemical pActivity 6.36
- CDK2 (cyclin dependent kinase 2): biochemical pActivity 7.04
- IRAK4 (interleukin 1 receptor associated kinase 4): biochemical pActivity 6.71
- AAK1 (AP2 associated kinase 1): biochemical pActivity 6.76
- SIK3 (SIK family kinase 3): biochemical pActivity 6.45
- TGFBR1 (transforming growth factor beta receptor 1): biochemical pActivity 6.83
- MAPK8 (mitogen-activated protein kinase 8): biochemical pActivity 6.82
- PRKAG2 (protein kinase AMP-activated non-catalytic subunit gamma 2): biochemical pActivity 6.68
- PTK2B (protein tyrosine kinase 2 beta): biochemical pActivity 7.52
- BMPR1B (bone morphogenetic protein receptor type 1B): biochemical pActivity 8.7
- BCR (BCR activator of RhoGEF and GTPase): biochemical pActivity 7.85
- PLK4 (polo like kinase 4): biochemical pActivity 7.48
- CSNK1G1 (casein kinase 1 gamma 1): biochemical pActivity 6.18
- GAK (cyclin G associated kinase): biochemical pActivity 8.3
- FYN (FYN proto-oncogene, Src family tyrosine kinase): biochemical pActivity 6.9
- MAP3K2 (mitogen-activated protein kinase kinase kinase 2): biochemical pActivity 6.34
- EPHB2 (EPH receptor B2): biochemical pActivity 6.83
- MAP4K2 (mitogen-activated protein kinase kinase kinase kinase 2): biochemical pActivity 6.78
- FER (FER tyrosine kinase): biochemical pActivity 7.33
- DDR2 (discoidin domain receptor tyrosine kinase 2): biochemical pActivity 5.64
- HCK (HCK proto-oncogene, Src family tyrosine kinase): biochemical pActivity 6.94
- SIK2 (salt inducible kinase 2): biochemical pActivity 6.62
- TAOK1 (TAO kinase 1): biochemical pActivity 7.77
- PKN1 (protein kinase N1): biochemical pActivity 6.61
- BTK (Bruton tyrosine kinase): biochemical pActivity 6.44
- PTK2 (protein tyrosine kinase 2): biochemical pActivity 6.93
- CSNK1G3 (casein kinase 1 gamma 3): biochemical pActivity 6.37
- EPHA2 (EPH receptor A2): biochemical pActivity 6.96
- CAMKK2 (calcium/calmodulin dependent protein kinase kinase 2): biochemical pActivity 6.9
- MAP3K5 (mitogen-activated protein kinase kinase kinase 5): biochemical pActivity 6.06
- EPHA7 (EPH receptor A7): biochemical pActivity 7.8
- MAP2K1 (mitogen-activated protein kinase kinase 1): biochemical pActivity 6.01
- TAOK3 (TAO kinase 3): biochemical pActivity 7.68
- IKBKE (inhibitor of nuclear factor kappa B kinase subunit epsilon): biochemical pActivity 6.74
- MAP3K11 (mitogen-activated protein kinase kinase kinase 11): biochemical pActivity 7.28
- STK10 (serine/threonine kinase 10): biochemical pActivity 7.85
- DYRK1A (dual specificity tyrosine phosphorylation regulated kinase 1A): biochemical pActivity 8.96; cellular pActivity 8.3
- STK16 (serine/threonine kinase 16): biochemical pActivity 6.73
- RET (ret proto-oncogene): biochemical pActivity 7.55
- MAP2K6 (mitogen-activated protein kinase kinase 6): biochemical pActivity 5.34
